DROSHA
Homo sapiens, Harmonizome dataset ChEA Transcription Factor Targets

drosha, ribonuclease type III. Members of the ribonuclease III superfamily of double-stranded (ds) RNA-specific endoribonucleases participate in diverse RNA maturation and decay pathways in eukaryotic and prokaryotic cells (Fortin et al., 2002 [PubMed 12191433]). The RNase III Drosha is the core nuclease that executes the initiation step of microRNA (miRNA) processing in the nucleus (Lee et al., 2003 [PubMed 14508493]).[supplied by OMIM, Mar 2008] (NCBI Entrez Gene Database, 29102)

Link: http://www.ncbi.nlm.nih.gov/gene/29102
Set type: transcription factor
Association: target gene-transcription factor associations from low-throughput or high-throughput transcription factor functional studies
Measurement: association by data aggregation

Genes (456):
SLC39A11, GLRA1, MLPH, SV2C, DLG2, NFATC1, ZFYVE28, ARHGAP22, ATG4C, SAE1, WSCD1, ARHGEF10L, ICA1, SLC6A3, TMEM72, NUCB1, SYN3, OBSCN, ADGRB1, MCF2L, WAS, ATF6, KRT77, JAKMIP1, DYSF,
ATAD5, ATXN1, DHCR7, NCOR2, KDM4B, KCNK9, EPHA2, INMT, LRRC74A, FGF3, CREM, FAT3, FRY, FRMPD2, TRIM37, PHACTR3, SEC22A, KIF17, KLK5, CAMTA1, MGLL, ELL, IGHE, GAS7, SLC66A2,
TMEM132B, STKLD1, MYBPC2, SERPINA5, LRMDA, EIPR1, STX8, OTUD7A, FYB1, ROR1, CRHR2, VIPR2, EXOC4, BPIFB4, TEKT1, TSHZ3, AGTPBP1, DPH7, NCOR1, RAB8A, TRIO, NPAS4, C11orf24, PREX1, ARHGAP6,
PDZK1IP1, MUC4, ALOX5, SHC2, COL22A1, HHAT, SORCS3, GAS6, KIAA1549L, KSR2, RELN, PITPNM3, USH2A, GALNT18, UBE2G1, LRRK1, TP73, GABBR2, LMX1B, PLBD2, ANKMY1, CATSPERD, RET, PSAT1, ZFP3,
CELF2, COL26A1, PHF2, DLEC1, AFAP1, SLC44A5, LMNB2, SDHC, CHD6, STK10, HSD11B1L, TERT, RABGGTB, CDKAL1, TG, AK4, COL15A1, AGBL4, XKR7, GLIPR2, ELN, CACNG2, KCNS3, VEZF1, ALK,
DTX2P1-UPK3BP1-PMS2P11, DOCK6, SSH2, FER, NWD1, RTBDN, FBLN1, RPL27A, KCNB1, IL12RB1, TMEM108, AUTS2, ZNF454, CWF19L1, ATXN7L1, GRIK3, FBRSL1, ENTREP2, FBN3, COL23A1, NIPAL2, SLC9A9, TBX5, C21orf58, SHROOM2,
CD46, UNC5A, PNPLA7, KLK13, SPAG9, FCER2, MYO18B, GPR173, INSR, MYO18A, UMODL1, WNT3A, WSCD2, MYH14, FERRY3, CIMAP1D, SH3TC1, CABP1, GMDS, BCAS3, FAM135B, AGO2, RPL41, IL12RB2, ANO1,
OTUD7B, ZZZ3, TLCD4, PXDN, RALGPS1, KLHL26, PTP4A1, TRPM4, IPCEF1, FAM157A, PRKAR1B, VTRNA1-3, SMOC2, AHRR, MLXIPL, SAMD5, MYO7B, SFMBT2, TBCD, LRRC27, CPT1C, SUSD4, LHFPL7, SSPOP, IER2,
CCN4, ADAMTS16, ST8SIA5, LINC00111, CLXN, COQ8A, ZAN, DNAH9, EMX2, PEX12, CACNA1A, SLC6A17, DENND5B, ASAP2, ZC3H10, CELF5, MYO7A, FAAP100, SFT2D2, PALLD, EIF3A, SRGAP3, PRKCQ, TRAPPC9, EEF1A2,
CNTLN, WNT7B, STAP2, VRK3, SHISA6, PLVAP, E2F6, PSTPIP1, CNTNAP2, SLC30A7, SLCO3A1, DEFB119, KYAT3, CNTNAP5, ODAD1, ERC2, MIER1, SLC2A10, MOB3B, PDE9A, SEMA6B, COL6A2, PCBP2, PDE4B, GNA15,
PRR12, KIAA0319, PEX5L, CACNA1I, EVC2, RFX2, ADGRD1, IGSF21, CLCA4, GOLM1, DISC1, CEP170B, NOS1, DCLK1, AXL, COPA, VSTM2B, PAX4, RPS6, BICRA, GRAMD4, JPH2, NSUN6, ALX4, SHANK3,
ANO4, PLXNA4, PBX1, TUBGCP6, KSR1, DNASE1L1, OXCT1, PEPD, RFLNA, SPTBN4, COL5A1, PRKAG2, MINAR1, CAPZA2, RASA3, RNF213, PEBP4, MYO1H, KCNQ1, C12orf57, OSBPL5, ANKRD24, SLC44A3, HNF1A, SNORD7,
SLC6A11, FAM3D, THOP1, GABRR3, CLEC17A, GPR68, MYO9B, FAT1, COL18A1, FAM24A, VIPR1, CARD6, NOS3, CPAMD8, SPEF2, BPI, VAV1, FLRT1, DHRS3, SPECC1, CUX2, AGAP1, ADAM12, NEGR1, MYCBPAP,
MACROD1, TSNARE1, TNFRSF8, MUC2, BCL9, SYNJ2, HIVEP3, RNU11, MUC16, CLTC, SEC14L3, AFF3, CELSR1, RNFT2, CPNE9, LRRC2, COL13A1, HTRA3, PRKCZ, ITIH3, VAV2, ASS1, FAM168A, TNXB, PTGIS,
TMEM255B, ADAMTS12, MYO1F, MSH4, NLK, SERPINB1, KNDC1, MBP, CAMK1G, SYT2, ABCG1, FAM169BP, ADORA2B, PRLR, SLC22A12, FLT4, ABCA13, PPP6R2, PHACTR1, NUP88, MYT1L, CTNND2, ARMC2, NPHS1, CERS4,
GNG7, CACNA2D3, CHD5, ARMH1, SRRM4, DAB1, GRB10, CPM, CCDC57, RPL10, TMPRSS6, PRIMA1, SERINC2, MPZL1, RNF144A, ITGA11, ADARB2, AACS, LOXHD1, SH3PXD2A, TTLL3, AKNA, GHRHR, FGD3, PSD2,
IL2RA, KCNQ3, THBS2, CELF4, CA10, FIG4, RIN3, GOLGA1, PARVG, ADCY1, HIF3A, ZNF17, HSF2BP, MIR3667HG, TTC7A, RIMS4, SMOC1, SLC9A3, EPHA10, ATCAY, STAB2, FBLN2, TSHZ2, SLC10A7, H1-2,
SIN3B, SLFN12L, SHC3, SDK1, TAF4, LGI4, MINDY4, RANBP9, MAG, DDAH1, NEAT1, DLGAP1, JAKMIP3, RIN2, ATN1, RARB, TEX14, TMEM132D, SLC13A2, ATP10B, YIF1B, SST, AMOTL1, ACOX1, BCAM,
DSCR4, OTOF, KLK15, UNC13A, C1QB, EPHB2
